Kinase: PRKACG (protein kinase cAMP-activated catalytic subunit gamma)
Species: Homo sapiens
Database: KEA3, Cheng.PPI library
Content: binding partners compiled by Cheng and colleagues

Interacting proteins (5):
CETP TNP1 TNP2 RYR2 CDK17
